Transcription factor: NR2F6 (nuclear receptor subfamily 2 group F member 6)
Species: Homo sapiens
Database: ChEA3 tissue library, lymphatic
Content: genes co-expressed with the factor in samples of this tissue

Co-expressed genes (300):
SIGMAR1, LRRC73, EVA1A, CCDC9B, SEZ6L2, LTBR, CDC42EP1, AGRN, GPR37, ENDOG, CEP170B, PRDX4, GPC1, SPR, ABHD12, YIPF2, SRXN1, UBTD1, YIF1A, C1orf122, CHPF, SLC27A4, GGH, CENPB, P4HB,
MGAT4B, C1orf53, BSG, PAK4, IL17RC, PLPPR2, FAM20C, ITGB5, PLOD3, TRIB3, SEC61A1, GNA11, ABCB6, ZNF579, SHC1, TGFBR3L, MYDGF, RP11-80H5.5, DOK4, BOK, QPRT, NAGS, RAB17, ARPC1A, ZNF703,
NACC1, SDF4, SLC67A1-AS, IGFBP4, ANGPTL4, TPRN, CDC34, CPTP, SLC2A10, MGST1, BMP1, C8orf82, KDELR2, IER5L, SHROOM1, GPR39, PLOD1, SDC1, GIPC1, RP11-443P15.2, NCLN, CDIPT, RHOD, PHLDA2, NECTIN2,
SLC33A2, EVA1B, FAM234A, CLDN14, ERLIN1, MMP15, ZNF768, NECAB3, FH, CLEC11A, MPST, ASL, UNC13B, ZNF512B, DNAJC22, ECI1, COL18A1, PRKACA, SLC25A15, SCAMP4, HGD, ZNF787, PC, SDSL, CAMSAP3,
ECHS1, BAIAP2L1, SLC2A9, NIBAN2, PTGR1, VAX2, RHBDF1, KIFC3, LRRC20, PCK1, RIDA, WDR13, FNDC4, RAB5IF, TSPAN6, MAST2, CBS, REEP6, SLC25A10, SOX12, DAGLA, SPX, ARMC6, NHLRC1, KRT7,
MST1, STARD10, GOLT1A, B3GALT6, ARF4, AC005077.14, ITIH4, SQSTM1, PXMP2, DAP, NGEF, ASPHD1, NOMO1, HGH1, ASS1, RETSAT, C8G, SLC39A7, ACMSD, SALL1, TMEM161A, TAT, METRN, APOA2, GPT,
ISOC2, VWA1, AVEN, CCNO, SACK1H, PRDX6, ACY1, GOT1, IRAK1, GGCX, CDC42BPB, APOC1, FBXO17, APCS, ATAD3A, GJB1, MAGED1, ASPG, APOB, RTKN, AHCY, CKAP4, LRRC59, TNFRSF12A, VTN,
EVC, PAH, ADAM15, CTD-3162L10.5, MUC13, C4BPB, BAAT, POR, HES4, TRIM8, PTDSS2, LYPD1, APOC4, AP2S1, PPP1R14B, ARHGAP39, GALR3, CLRN3, RP11-405A12.1, APOC4-APOC2, ABCC6P2, COPS7A, RTL8C, CYP4F2, SLC67A1,
GDF15, OAF, TRAP1, THY1, CTB-96E2.2, APOC2, ALPK3, IL36R, PALM3, AGXT, SRPX2, SLC13A3, PCBD1, DAPK3, FOXE3, TST, TMEM63B, UGT2B4, TRIM55, FAHD1, MAT1A, HACL2, TMT1B, ESRRA, RBP1,
CYP4F3, SH3RF3, TRIP6, PEPD, GCKR, ANGPTL3, GLMP, CTH, AKR1C3, GREM2, CPLX2, ITIH3, C2orf72, KRTAP5-6, CLUH, RCN3, SCARF2, SLC39A1, GC, CAMK2N2, CYP4F11, NAGLU, PLA2G12B, PHC2, AC009133.22,
HPD, AMBP, DNER, SLCO1B1, PNKD, DOHH, CYP2C18, C4BPA, ASGR1, OSGIN1, HPX, TOLLIP, SCCPDH, RP11-959F10.6, C9orf50, TNFRSF1A, HPN, HNF1A, GRINA, TGM3, MRPL41, SDS, FGB, ARID3C, NR1H4,
C5, SLC43A1, ABCC2, OR10J6P, PCSK1, RNF128, MOCOS, KAAG1, TBL2, EFNA2, SLC25A1, GS1-21A4.2, CPS1, GPT2, GARIN5A, SCARB1, TAF7L, BNIP3, CLPTM1, TMEM176A, RP11-740C1.2, MATN3, CTTN, AC007325.4, CPN1
